# 12738660-TableS2

Organism: Homo sapiens
Source: Harmonizome dataset GeneSigDB Published Gene Signatures
Set type: PubMedID
Association: gene-PubMedID associations by PubMedID of publication reporting gene signature
Measurement: association by data aggregation

Genes (123):
ADAM17, ADNP, ANP32E, APLP2, APOBEC3B, APPBP2, ARSA, ATF2, ATF6B, ATP6V0B, AZU1, BCAT1, BRD8, BST1, BTAF1, CA11, CALCR, CD14, CD68, CDK6, CEBPE, CEP68, CLIP2, COL3A1, CORO2A,
CRYZ, DDHD2, DENND5A, DMXL2, DRC3, ECE2, EED, ENPP1, ENSA, GABARAP, GNG12, GPR3, GRAMD4, GRIK5, GTF2F2, GTF2H3, GTF2IRD2B, HADH, HARS2, HMGCS1, HNF4A, HNRNPD, HOMER3, HSPE1, INPP5A,
INPP5E, INPP5F, KAT2A, KAT6A, KIF2A, LBR, LEPR, LUZP1, LYST, MED21, MIR22HG, MYL4, NAA10, NACC2, NFKBIA, NME1-NME2, NPC2, NUMB, OGT, ORC5, OVOL2, PDE4DIP, PEX6, PGD, PHACTR4,
PIK3R3, PMS1, PMS2P3, POLR2H, PREPL, PRKAR1B, PRKD1, PRLR, PRPF4, PTP4A2, RAB32, RARB, RBM34, RENBP, RRAD, SLC10A3, SLC22A4, SLC9A7, STAU2, STX11, TAF1L, TAF4B, TAOK3, TBCE, TIA1,
TIAL1, TKT, TLL1, TNFRSF17, TPM2, TRAF2, TSPO, TTC22, TTPA, TUG1, TYMP, UBE2D1, UBXN7, UCK2, VASP, VAT1, VDAC1, VDAC1P2, VPS11, WSB2, XPO1, ZNF271P, ZYX

Study: PMID:12738660
Link: http://genesigdb.org/genesigdb/signaturedetail.jsp?signatureId=12738660-TableS2
